Organism: Homo sapiens
Source: miEAA, miRPathDB GO Cellular component mature

microRNAs (366):
hsa-miR-5696 hsa-miR-6739-5p hsa-miR-423-5p hsa-miR-146a-3p hsa-miR-548ak hsa-miR-6805-5p hsa-miR-877-5p hsa-miR-5692a hsa-miR-301b-3p hsa-miR-455-5p hsa-miR-3175 hsa-miR-548ad-5p hsa-miR-18a-5p hsa-miR-664a-3p hsa-miR-3684 hsa-miR-4262 hsa-miR-219b-3p hsa-miR-646 hsa-miR-153-5p hsa-miR-548h-5p hsa-miR-520d-5p hsa-miR-29c-3p hsa-miR-8076 hsa-miR-331-3p hsa-miR-145-5p
hsa-miR-206 hsa-miR-486-3p hsa-miR-518b hsa-miR-6822-3p hsa-miR-18a-3p hsa-miR-3163 hsa-miR-29a-3p hsa-miR-548au-5p hsa-miR-26a-5p hsa-miR-17-3p hsa-miR-4295 hsa-miR-3613-3p hsa-miR-183-5p hsa-miR-877-3p hsa-miR-513a-3p hsa-miR-548b-5p hsa-miR-125a-5p hsa-miR-548h-3p hsa-miR-18b-5p hsa-miR-181c-5p hsa-miR-548l hsa-miR-548d-5p hsa-miR-212-3p hsa-miR-222-3p hsa-miR-1260b
hsa-miR-548ab hsa-miR-519c-3p hsa-miR-581 hsa-miR-518c-3p hsa-miR-497-5p hsa-miR-181a-5p hsa-miR-25-3p hsa-miR-216a-5p hsa-miR-4735-3p hsa-miR-6809-3p hsa-miR-96-3p hsa-miR-342-5p hsa-miR-23b-3p hsa-miR-320e hsa-miR-4666a-3p hsa-miR-548bb-5p hsa-miR-648 hsa-miR-548az-5p hsa-miR-127-5p hsa-miR-15b-5p hsa-miR-96-5p hsa-miR-135b-5p hsa-miR-99a-5p hsa-miR-203a-5p hsa-miR-4709-3p
hsa-miR-27a-3p hsa-miR-361-5p hsa-miR-1276 hsa-miR-6738-5p hsa-miR-4763-3p hsa-miR-4504 hsa-miR-548ay-3p hsa-miR-200b-5p hsa-miR-519b-3p hsa-miR-6786-3p hsa-miR-199b-5p hsa-miR-505-3p hsa-miR-548i hsa-miR-421 hsa-miR-889-3p hsa-miR-548e-5p hsa-miR-548am-5p hsa-miR-21-5p hsa-miR-31-3p hsa-miR-151a-5p hsa-miR-548at-5p hsa-miR-2681-5p hsa-miR-4271 hsa-miR-1229-3p hsa-miR-92b-3p
hsa-miR-149-5p hsa-miR-652-3p hsa-miR-6825-5p hsa-miR-1233-5p hsa-miR-6750-5p hsa-miR-193b-3p hsa-miR-4725-3p hsa-miR-196a-5p hsa-miR-371b-3p hsa-miR-6126 hsa-let-7c-5p hsa-miR-5681b hsa-miR-33a-3p hsa-miR-34b-5p hsa-miR-20b-5p hsa-miR-6789-5p hsa-let-7f-1-3p hsa-miR-6068 hsa-miR-1-3p hsa-miR-4310 hsa-miR-92a-3p hsa-miR-301a-3p hsa-miR-548y hsa-miR-1257 hsa-miR-3153
hsa-miR-181b-5p hsa-miR-107 hsa-miR-582-5p hsa-miR-548c-5p hsa-miR-138-5p hsa-miR-615-3p hsa-let-7f-2-3p hsa-miR-19a-3p hsa-miR-378a-3p hsa-miR-1914-3p hsa-miR-651-3p hsa-miR-98-5p hsa-miR-20a-5p hsa-miR-484 hsa-miR-181d-5p hsa-miR-584-5p hsa-miR-6870-5p hsa-miR-17-5p hsa-miR-199a-5p hsa-miR-548ar-5p hsa-miR-744-5p hsa-miR-4440 hsa-miR-4745-5p hsa-miR-3973 hsa-miR-548ac
hsa-miR-7157-5p hsa-miR-4729 hsa-miR-182-5p hsa-miR-770-5p hsa-miR-195-5p hsa-miR-1226-3p hsa-miR-5698 hsa-miR-340-5p hsa-miR-296-3p hsa-miR-34c-5p hsa-miR-363-3p hsa-miR-548z hsa-miR-144-3p hsa-miR-424-5p hsa-miR-6838-5p hsa-miR-192-5p hsa-miR-3611 hsa-miR-5681a hsa-miR-103a-3p hsa-miR-4306 hsa-miR-23a-3p hsa-miR-935 hsa-miR-200b-3p hsa-miR-505-5p hsa-miR-1296-5p
hsa-miR-3179 hsa-miR-34a-5p hsa-miR-4261 hsa-miR-7150 hsa-miR-4747-5p hsa-let-7g-3p hsa-miR-548w hsa-miR-19b-3p hsa-let-7a-2-3p hsa-miR-625-5p hsa-miR-449a hsa-miR-125b-5p hsa-miR-760 hsa-miR-548av-3p hsa-miR-4762-5p hsa-miR-559 hsa-miR-3606-3p hsa-miR-548ae-5p hsa-miR-215-5p hsa-miR-605-5p hsa-miR-200c-3p hsa-miR-6795-5p hsa-let-7b-5p hsa-miR-342-3p hsa-miR-1182
hsa-miR-200a-3p hsa-miR-1255b-5p hsa-miR-128-3p hsa-miR-3064-5p hsa-miR-548v hsa-miR-425-5p hsa-miR-142-3p hsa-miR-4712-5p hsa-miR-6887-5p hsa-miR-93-5p hsa-miR-1185-1-3p hsa-miR-4694-3p hsa-miR-324-5p hsa-miR-219a-2-3p hsa-miR-6077 hsa-miR-4644 hsa-miR-155-5p hsa-miR-412-3p hsa-miR-324-3p hsa-miR-519d-3p hsa-miR-8061 hsa-miR-4278 hsa-miR-4668-3p hsa-miR-3925-3p hsa-miR-548a-5p
hsa-miR-548t-3p hsa-miR-22-3p hsa-miR-1185-2-3p hsa-let-7a-5p hsa-miR-548ay-5p hsa-miR-16-1-3p hsa-miR-148a-3p hsa-miR-186-5p hsa-miR-5194 hsa-miR-7154-3p hsa-miR-6733-5p hsa-miR-503-5p hsa-miR-548aa hsa-miR-590-3p hsa-miR-548g-3p hsa-miR-367-3p hsa-miR-30c-5p hsa-miR-3202 hsa-miR-765 hsa-miR-29b-3p hsa-miR-130a-3p hsa-miR-133b hsa-miR-4282 hsa-miR-6756-5p hsa-miR-6512-5p
hsa-miR-335-3p hsa-miR-185-5p hsa-miR-92a-2-5p hsa-miR-6835-3p hsa-miR-6816-3p hsa-miR-15a-5p hsa-miR-98-3p hsa-miR-491-5p hsa-miR-548o-5p hsa-miR-6824-5p hsa-miR-376b-3p hsa-miR-2054 hsa-miR-218-2-3p hsa-let-7b-3p hsa-miR-3662 hsa-miR-4423-3p hsa-miR-4760-5p hsa-miR-548ap-5p hsa-miR-106b-5p hsa-miR-488-5p hsa-miR-510-5p hsa-miR-146a-5p hsa-miR-548bb-3p hsa-miR-513c-3p hsa-miR-6777-5p
hsa-miR-4773 hsa-miR-1180-3p hsa-miR-6822-5p hsa-miR-2110 hsa-miR-605-3p hsa-miR-6780b-5p hsa-let-7e-5p hsa-miR-6792-5p hsa-miR-6889-5p hsa-miR-7111-5p hsa-miR-130b-3p hsa-miR-3668 hsa-miR-23c hsa-miR-513a-5p hsa-miR-6731-5p hsa-miR-758-5p hsa-miR-32-5p hsa-miR-4723-5p hsa-miR-7-2-3p hsa-miR-135a-5p hsa-miR-106b-3p hsa-miR-106a-5p hsa-miR-3148 hsa-miR-30d-5p hsa-miR-548at-3p
hsa-miR-130a-5p hsa-miR-30b-5p hsa-miR-16-5p hsa-miR-548as-5p hsa-miR-1255a hsa-miR-548as-3p hsa-miR-24-3p hsa-miR-200a-5p hsa-miR-93-3p hsa-miR-4795-3p hsa-miR-100-5p hsa-miR-10b-5p hsa-miR-4509 hsa-miR-548d-3p hsa-miR-6504-5p hsa-miR-376a-3p hsa-miR-4481 hsa-miR-519a-3p hsa-miR-5196-5p hsa-miR-205-5p hsa-miR-1179 hsa-miR-548ap-3p hsa-miR-1301-3p hsa-miR-10a-5p hsa-miR-494-3p
hsa-miR-548t-5p hsa-miR-27b-3p hsa-miR-139-5p hsa-miR-31-5p hsa-miR-671-5p hsa-miR-1207-5p hsa-miR-30a-5p hsa-miR-766-5p hsa-miR-328-3p hsa-miR-3692-3p hsa-miR-6878-5p hsa-miR-7-1-3p hsa-miR-940 hsa-let-7a-3p hsa-miR-766-3p hsa-miR-92a-1-5p hsa-miR-218-5p hsa-miR-4668-5p hsa-miR-30e-5p hsa-let-7c-3p hsa-miR-941 hsa-miR-548n hsa-miR-1246 hsa-miR-221-3p hsa-miR-524-5p
hsa-miR-429 hsa-miR-8085 hsa-miR-133a-5p hsa-miR-141-3p hsa-miR-649 hsa-miR-539-5p hsa-miR-607 hsa-miR-5584-5p hsa-miR-548j-5p hsa-miR-548c-3p hsa-miR-6766-5p hsa-miR-548aq-5p hsa-miR-423-3p hsa-miR-2277-5p hsa-miR-203a-3p hsa-miR-101-3p

microRNA set: nucleus
